Gene set: ZNF44 human tf ARCHS4 coexpression
Species: Homo sapiens
Database: Enrichr library ARCHS4 TFs Coexp
Set type: genes whose expression correlates most with the named gene across public RNA-seq samples
Resource: http://amp.pharm.mssm.edu/archs4

Genes (299):
BLOC1S6, TTC34, REDIC1, ASB4, RP5-1063M23.3, TRAPPC2, CLN5, FAM228B, ZNF396, MDM4, MTRFR, AGBL4, RP11-131K17.1, FNIP1, TMEM213, AP002962.1, NOPCHAP1, ATP9B, CFAP69, ADAM32, FRK, ZNF33BP1, RPL35P6, FAM47E, ZNF345,
SKA1, RP11-124L9.2, XRRA1, CLLU1, RP1-76C18.1, GSG1, SUPT20H, TPH2, EFCAB3, C2orf92, CCDC83, ZNF385C, ANKLE1, RPS3AP34, GSTO2, GALR1, MEIOC, ASTN2, TEX9, FBXW10B, TCAF2, ZCCHC10, NPFFR1, FOXL2NB, RP11-749H20.3,
CPEB4, GADL1, MORC4, CABP4, DMAC2L, SAMD5, ZBTB25, ACKR2, PPY2P, AKR1B15, LHFPL5, MORN3, FER1L5, PGBD4, CFAP97D1, RP11-386I23.1, OLA1P3, KCNE4, SMAD2, C12orf76, PDCD6IPP2, CCDC171, FAM221A, HLA-L, B4GALNT2,
C18orf32, WDPCP, ZNF716, LRRC74B, ANKRD20A3P, PDE4D, RP4-635E18.9, KIAA1328, FER, DELEC1, ZNF558, SHC4, OTUD6A, CA5B, FAM241A, RP11-455G16.1, ANKRD20A19P, SLC22A25, POLR1HASP, TMEM78, CCDC125, PARP15, TMEM212, ZNF37BP, RP11-307A17.2,
SHISAL2A, MYLK3, TMEM116, CYSLTR1, ARHGAP28, NUGGC, POTEC, TMC2, PAX6, ZNF670-ZNF695, ZNF583, KIAA2012, FCF1P5, RP11-74M13.4, ZNF519, CYB5R4, ZBTB8B, RP11-546M4.1, ZNF471, CNGB3, PUS7L, RP11-153M7.3, RPAP2, CACNB2, TENT5A,
CCDC169, OR11A1, AP006285.2, HCAR1, GTF2IRD2, ZNF891, EFCAB12, ZNF713, SCG5, HTN1, EFCAB6, SPTLC3, MIPOL1, F2RL3, KIF6, SMAP1, INO80C, NPAP1, XPNPEP3, RGPD5, ZNF766, DRC8, ZNF829, SMYD4, WFDC1,
SLC14A2, SAR1B, SLC30A6, TEX35, ABCC9, LDHAL6CP, CHCHD2P7, ZNF382, ADAMTSL3, RP11-536C10.3, IZUMO1, MCF2L2, ORC4, SLFN12L, HTN3, KIR3DX1, PPP5D1P, RPS4XP5, EPS15P1, USP50, POU5F2, ZNF562, RP11-1267H10.2, RAB33B, SPATA6L,
LINC02898, ODF2L, CCDC158, CA5A, UPF3B, ANKRD36BP2, HSD17B2, CEP68, RP11-15G8.1, ASB18, WHAMMP3, INTU, RECQL, ERVW-1, CCDC144A, CTD-2554C21.2, HELB, ANKRD12, RP5-1042K10.12, CRYBB2P1, RP1-274L7.4, EFCAB5, ALG11, KCNJ5, AP4S1,
CEP97, TOGARAM2, RP11-353N4.5, WTIP, PPIAL4G, PCDHA4, MORF4L1, BLOC1S5, CAPS2, TRIP11, SRD5A1, OR7D2, NXNL2, ZDHHC15, ZC3H11D, ZNF506, HTRA4, ZNF626, RSPRY1, C4orf36, RCAN3, RRAGD, ZFP28, KCNV1, RP11-44F14.1,
RP11-395M19.1, PIGP, ZNF486, ARID1B, STK33, AP006285.1, CYP46A1, YWHAQP5, DDHD1, TIGD1, AC156455.2, TRAPPC3L, RAD51D, RRN3P1, IGFL4, FSIP2, AMN1, HYKK, ZSCAN30, UBE2B, PTEN, C12orf60, SEC11C, SZT2, MKLN1,
CEP95, GLIPR1L2, BBS9, RP11-453N18.1, ABCA9, CFAP92, DNAH14, ZNF826P, ABRAXAS1, TMEM182, GOLGA2P11, GTF2IP7, ZNF667, SHISA9, CYB5R5, SULT1B1, N4BP2L2, ZNF37A, PKD1L2, CCDC122, AC008072.1, RP5-1000K24.2, TRIM73, KARS1P2, RP11-526A4.1,
GPR137C, FBXO15, RP11-576C12.1, RP11-484L7.2, REXO1L1P, CATSPER2, DYNAP, ZNF480, FYB2, SAMTOR, TRIM4, C2orf81, ASB3, BMS1P17, EPPIN, GYG2P1, XKR9, ALPK1, UNC80, FFAR4, CTC-281F24.3, AL023806.1, ZNF333, ACOT11
